# GOBP_REGULATION_OF_APOPTOTIC_PROCESS_INVOLVED_IN_DEVELOPMENT

Organism: Mus musculus
Source: MSigDB 2026.2.Mm, GO biological process

regulation of apoptotic process involved in development

Members (15):
- B4galt1 (UDP-Gal:betaGlcNAc beta 1,4- galactosyltransferase, polypeptide 1)
- Bmp7 (bone morphogenetic protein 7)
- Notch1 (notch 1)
- Vdr (vitamin D (1,25-dihydroxyvitamin D3) receptor)
- Tnfrsf1a (tumor necrosis factor receptor superfamily, member 1a)
- Bax (BCL2-associated X protein)
- Tgfb2 (transforming growth factor, beta 2)
- Cdkn2a (cyclin dependent kinase inhibitor 2A)
- Foxc1 (forkhead box C1)
- Tgfbr3 (transforming growth factor, beta receptor III)
- Wt1 (WT1 transcription factor)
- Tnfrsf1b (tumor necrosis factor receptor superfamily, member 1b)
- Pml (promyelocytic leukemia)
- Hnf1b (HNF1 homeobox B)
- Foxc2 (forkhead box C2)

Exact source: GO:1904748
